Organism: Homo sapiens
Source: GenCC gene-disease validity submissions

Genes (1):
- RAB3GAP2 (RAB3 GTPase activating non-catalytic protein subunit 2): definitive (autosomal recessive, Ambry Genetics)

Disease: RAB18 deficiency
Identifier: MONDO:0700247
